TG(18:1(9Z)/14:0/18:1(9Z))[iso3]
Homo sapiens, Harmonizome dataset HMDB Metabolites of Enzymes

Link: http://www.hmdb.ca/metabolites/HMDB10448
Set type: metabolite
Association: protein-metabolite associations by manual literature curation
Measurement: association by literature curation

Genes (26):
PNLIPRP1, APOC2, GPAT3, MOGAT1, PNLIPRP2, P4HB, CES1, PLB1, PNPLA4, PNLIPRP3, MOGAT2, PNPLA2, LIPE, MOGAT3, LIPC, CEL, LIPG, MGLL, DGAT2, PNLIP, PLIN4, DGAT1, MTTP, PNPLA3, LPL,
LIPF
